Nephronophthisis
Homo sapiens, DisGeNET, all sources

UMLS: C0687120
Class: Disease or Syndrome

Score 0.3 or more (14):
NPHP1 NPHP3 INVS GLIS2 NPHP4 NEK8 WDR19 TMEM67 ANKS6 TTC21B XPNPEP3 AHI1 SLC41A1 ATXN10

Score 0.1 to 0.3 (38):
CNTRL WWTR1 TMEM218 CEP290 IQCB1 RPGRIP1L PKHD1 IFT140 SDCCAG8 CEP164 MAPKBP1 ZNF423 IFT54 DCDC2 CC2D2A NPHP3-ACAD11 INCENP MUC1 UMOD PIAS1 FAN1 PRPF40B IFT172 INTU PAM16
CEP83 TMEM216 DYNC2LI1 DYNC2I1 IFT80 DYNC2H1 RBM48 FAM186B DYNC2I2 IFT43 CEP120 NPHP3-AS1 TTC21B-AS1

Score below 0.1, mostly text-mined (44):
NXPH1 ACTN4 ANPEP BCL2 MKKS MKS1 AGXT ALDH3A2 AVPR2 CDK5 RCC1 COL4A1 CTNNB1 DAP ACE TIMM8A FN1 IL1A IL1B PAX2 SLC4A1 HNF1A HNF1B TIMP2 TNF
VIM WT1 MALL MLRL KIF3A MLYCD AATF TINAG ADAMTS9 RPGRIP1 CSPP1 TCTN2 SLC22A12 ANKS3 SCLT1 PACRG GLIS3 CYS1 LINC01672
